Organism: Mus musculus
Source: TFLink, small- and large-scale evidence

Targets (1):
Myog

Transcription factor: Tshz3 (teashirt zinc finger family member 3)
